Organism: Rattus norvegicus
Source: MSigDB C2, Enrichment Map gene sets
Note: members projected from human orthologs

Genes (14):
- Tp53 (tumor protein p53)
- Hras (HRas proto-oncogene, GTPase)
- Tnf (tumor necrosis factor)
- Sirt1 (sirtuin 1)
- Rb1 (RB transcriptional corepressor 1)
- Pax3 (paired box 3)
- Pml (PML nuclear body scaffold)
- Faslg (Fas ligand)
- Rara (retinoic acid receptor, alpha)
- Fas (Fas cell surface death receptor)
- Tnfrsf1b (TNF receptor superfamily member 1B)
- Daxx (death-domain associated protein)
- Crebbp (CREB binding lysine acetyltransferase)
- Tnfrsf1a (TNF receptor superfamily member 1A)

Pathway: BIOCARTA_PML_PATHWAY
